Organism: Homo sapiens
Source: ChEA3 tissue library, other lower GI
Content: genes co-expressed with the factor in samples of this tissue

Co-expressed genes (300):
RP11-395P16.1, AC009362.2, RP11-12M9.3, PAICSP5, ALDH7A1P1, RP11-295P9.2, RP11-640N20.9, DUTP5, HNRNPKP5, RPSAP2, AC092610.12, FBXO36P1, AL023875.1, TRBV4-2, TRBV4-3, EEF1A1P20, AP000889.1, RP11-641A6.5, RP11-665C16.1, RP11-178D12.2, ST13P20, RPL12P30, MTCYBP23, RP11-532F6.2, MTCYBP24,
SAMM50P1, GARIN2, PCGF7P, U82695.5, RPL35P9, RP11-708L7.7, YBX1P2, RP11-439A17.5, ALG1L8P, RHO, RPL30P13, RPSAP47, NBPF17P, RPL8P2, AC005363.9, RP11-288G3.4, RP3-403A15.1, RPS12P5, YWHAZP2, CTD-2206N4.4, HNRNPA1P69, BNIP3P42, CHCHD2P9, CYP2AB1P, RP11-548K12.12,
FAM231C, SS18L2P1, RP11-312J18.3, FAM231A, CTB-147C22.3, CTD-2518G19.1, RP11-473O4.1, KRT8P13, RP5-947P14.2, TBX22, OR1B1, C18orf63, MFSD1P1, BPIFB2, AC098824.6, AC079776.4, DPPA2, RP11-204C16.4, RP11-289K10.1, UCP1, NRADDP, RAP1AP, FMO10P, HSP90AB6P, ANGPTL8,
RP11-715L17.1, RP11-668G10.2, RP11-152C15.1, CBX3P5, ZFYVE9P1, RPL31P12, SYT6, RP11-54I5.1, RP3-375P9.2, MTCO1P15, UBA52P7, KATNBL1P2, OR51E2, PCDHGA6, RP11-296O14.1, RP11-173A8.2, GS1-388B5.3, SGO1P2, NACAP5, RP11-329N22.2, RP11-21C4.5, OOSP2, OR7K1P, OR7E109P, MRGPRX4,
PPIAL4D, ZSCAN5C, AC009506.2, RP11-467L19.11, AC015922.5, NDUFS5P1, ALG1L10P, AC111200.7, EXOSC3P1, B3GNT2P1, TAS2R38, MTND6P3, RP11-529K1.3, BCLAF1P2, TRBV18, RPS15AP5, LRRC52, C1QL4, RP11-349G13.1, RP11-340I6.5, RPL7AP65, KRT8P44, KB-1205A7.1, ELOBP4, RP11-763B22.11,
LRIT2, AC006461.2, RPS11P7, CTA-292E10.7, RP11-80I15.1, AL121578.7, TYW1B, ABC7-42418200C9.1, RP11-503N18.5, RP11-309P22.1, AC005480.1, RPL29P30, AC078899.1, CA15P1, RP11-253I19.4, RP1-138B7.4, MYL6P5, LY86, OTOF, SOCS5P5, QRSL1P3, NUTM2HP, RP11-533F5.2, MTND1P8, PKMP1,
RP11-536C10.1, RP3-522P13.1, HSP90AB3P, AC073135.2, HIGD1C, CT62, LPAR4, VN1R12P, RP3-499B10.3, ZNF619, RP11-383G10.3, RP11-64C12.3, PRDX2P1, RP11-255I10.1, PPP1R8P1, RP11-8L18.2, TUBA3GP, S1PR4, IGSF21, MTCYBP19, RPL10P1, HMGB2P1, RP11-137J7.3, MAP6D1, RP11-288C17.1,
DNAJC5G, TGM5, GRAMD4P3, PADI4, ASPG, ZNF713, EIF4A1P4, RP5-874C20.8, RAD51L3-RFFL, FBXW12, ANP32BP1, MACO1, RPGRIP1, RP11-530N7.2, RP11-159H22.1, GARIN1B, RP11-983G14.3, LY9, GAPDHP64, TMEM212, SALL3, RP11-555K12.2, EID2B, UBQLN4P1, RP11-535M15.2,
SIGLEC8, RP4-814D15.2, AC105339.1, BEND2, ENPP7P5, AC008268.2, OR7E162P, RPS3P2, CTD-2012J19.1, FOLR2, POM121L14P, HSPA8P8, CTC-543D15.1, KCNA7, IGFL2, CHRNA1, FABP3, THRSP, AC013268.3, FTO, RP1-27O5.3, LRRC37A9P, AC011530.4, PPIAP29, LDHC,
SLC30A3, GOLGA8IP, SHC1P2, AP000304.12, RP13-122B23.9, SPATA32, MTATP8P2, SHISA2, FAXDC2, AC004980.9, AC073109.2, RPS26P28, CMTM8, TSPAN10, NIBAN3, AC011513.3, FNDC8, SMIM45, CTBP2P8, RP11-793H13.12, RP11-886H22.1, KRT8P40, HOXA2, LAGE3P1, RPL37AP1,
NOP56P1, C1orf94, DDX10P1, ST3GAL4, RBMX2P1, HS3ST4, ONECUT3, C6orf163, TPO, RBPJL, OR7E100P, SMIM1, GOLGA6L1, RP11-153I24.5, GTF2IRD2P1, PRLHR, UPK3BP1, RP11-1348G14.1, ZNF250, CCDC38, RPS8P10, ABCA17P, KRT8P41, RPL32P31, RWDD4P2,
RDH16, TBC1D7, RPS6KA6, PLA2G2C, AC008132.14, RPSAP26, RP11-461G12.2, RP11-631M6.2, RP11-1012A1.7, RPL21P17, C1orf146, RP11-49C9.2, IRX5, GAPDHP54, CCDC28A-AS1, BBS4, RP11-690D19.1, SPATA1, DBR1, ESYT3, USP9YP3, BCL2L10, DGKB, RP11-274J2.1, AK6P1

Transcription factor: RAX2 (retina and anterior neural fold homeobox 2)
